recycling endosome membrane (GO:0055038)
Homo sapiens, miEAA, GO Annotations indirect mature

microRNAs (1295):
hsa-let-7a-2-3p, hsa-let-7a-5p, hsa-let-7b-5p, hsa-let-7c-3p, hsa-let-7c-5p, hsa-let-7d-5p, hsa-let-7e-5p, hsa-let-7f-5p, hsa-let-7g-3p, hsa-let-7g-5p, hsa-let-7i-5p, hsa-miR-1-3p, hsa-miR-100-3p, hsa-miR-100-5p, hsa-miR-101-3p, hsa-miR-101-5p, hsa-miR-103a-2-5p, hsa-miR-103a-3p, hsa-miR-106a-5p, hsa-miR-106b-5p, hsa-miR-107, hsa-miR-10a-5p, hsa-miR-10b-3p, hsa-miR-10b-5p, hsa-miR-1178-5p,
hsa-miR-1183, hsa-miR-1184, hsa-miR-1193, hsa-miR-1197, hsa-miR-1199-3p, hsa-miR-1199-5p, hsa-miR-1200, hsa-miR-1202, hsa-miR-1206, hsa-miR-1207-3p, hsa-miR-1207-5p, hsa-miR-122-5p, hsa-miR-1224-3p, hsa-miR-1225-3p, hsa-miR-1226-3p, hsa-miR-1226-5p, hsa-miR-1227-3p, hsa-miR-1227-5p, hsa-miR-1228-3p, hsa-miR-1228-5p, hsa-miR-1229-3p, hsa-miR-122b-5p, hsa-miR-1236-3p, hsa-miR-1237-3p, hsa-miR-1237-5p,
hsa-miR-1238-3p, hsa-miR-124-3p, hsa-miR-1243, hsa-miR-1245b-5p, hsa-miR-1248, hsa-miR-1249-5p, hsa-miR-1251-5p, hsa-miR-1252-3p, hsa-miR-1252-5p, hsa-miR-1256, hsa-miR-1257, hsa-miR-125a-5p, hsa-miR-125b-5p, hsa-miR-126-5p, hsa-miR-1260a, hsa-miR-1260b, hsa-miR-1262, hsa-miR-1265, hsa-miR-1266-3p, hsa-miR-1268a, hsa-miR-1268b, hsa-miR-1270, hsa-miR-1273c, hsa-miR-1273h-3p, hsa-miR-1273h-5p,
hsa-miR-1275, hsa-miR-1276, hsa-miR-1277-5p, hsa-miR-1279, hsa-miR-128-1-5p, hsa-miR-128-2-5p, hsa-miR-128-3p, hsa-miR-1281, hsa-miR-1283, hsa-miR-1286, hsa-miR-1287-3p, hsa-miR-1287-5p, hsa-miR-1288-5p, hsa-miR-129-5p, hsa-miR-1290, hsa-miR-1291, hsa-miR-1292-3p, hsa-miR-1292-5p, hsa-miR-1294, hsa-miR-1295b-3p, hsa-miR-1297, hsa-miR-1299, hsa-miR-1301-3p, hsa-miR-1302, hsa-miR-1303,
hsa-miR-1306-5p, hsa-miR-1307-3p, hsa-miR-130a-3p, hsa-miR-130b-3p, hsa-miR-130b-5p, hsa-miR-132-3p, hsa-miR-132-5p, hsa-miR-1321, hsa-miR-133a-3p, hsa-miR-133b, hsa-miR-134-5p, hsa-miR-1343-3p, hsa-miR-1343-5p, hsa-miR-136-5p, hsa-miR-138-2-3p, hsa-miR-138-5p, hsa-miR-139-3p, hsa-miR-139-5p, hsa-miR-141-3p, hsa-miR-141-5p, hsa-miR-142-3p, hsa-miR-142-5p, hsa-miR-143-5p, hsa-miR-144-3p, hsa-miR-145-5p,
hsa-miR-1468-3p, hsa-miR-146a-3p, hsa-miR-146a-5p, hsa-miR-146b-3p, hsa-miR-146b-5p, hsa-miR-1470, hsa-miR-148a-3p, hsa-miR-148b-3p, hsa-miR-149-3p, hsa-miR-149-5p, hsa-miR-150-5p, hsa-miR-151a-5p, hsa-miR-152-3p, hsa-miR-152-5p, hsa-miR-1538, hsa-miR-155-3p, hsa-miR-155-5p, hsa-miR-1587, hsa-miR-15a-5p, hsa-miR-15b-5p, hsa-miR-16-1-3p, hsa-miR-16-2-3p, hsa-miR-16-5p, hsa-miR-17-3p, hsa-miR-17-5p,
hsa-miR-181a-5p, hsa-miR-181b-2-3p, hsa-miR-181b-3p, hsa-miR-181b-5p, hsa-miR-181c-3p, hsa-miR-181c-5p, hsa-miR-181d-5p, hsa-miR-182-3p, hsa-miR-182-5p, hsa-miR-1827, hsa-miR-183-3p, hsa-miR-183-5p, hsa-miR-185-5p, hsa-miR-186-5p, hsa-miR-188-3p, hsa-miR-18a-3p, hsa-miR-18a-5p, hsa-miR-18b-3p, hsa-miR-18b-5p, hsa-miR-1908-5p, hsa-miR-1909-3p, hsa-miR-1909-5p, hsa-miR-190a-3p, hsa-miR-1910-3p, hsa-miR-1913,
hsa-miR-1914-3p, hsa-miR-1915-3p, hsa-miR-192-5p, hsa-miR-193b-3p, hsa-miR-194-3p, hsa-miR-194-5p, hsa-miR-195-3p, hsa-miR-195-5p, hsa-miR-196a-5p, hsa-miR-196b-5p, hsa-miR-197-3p, hsa-miR-1976, hsa-miR-198, hsa-miR-199a-3p, hsa-miR-199b-3p, hsa-miR-19a-3p, hsa-miR-19b-3p, hsa-miR-200a-3p, hsa-miR-200b-3p, hsa-miR-200c-3p, hsa-miR-202-3p, hsa-miR-203a-3p, hsa-miR-203a-5p, hsa-miR-204-5p, hsa-miR-205-3p,
hsa-miR-205-5p, hsa-miR-208a-5p, hsa-miR-208b-5p, hsa-miR-20a-5p, hsa-miR-20b-3p, hsa-miR-20b-5p, hsa-miR-21-5p, hsa-miR-210-3p, hsa-miR-211-5p, hsa-miR-2110, hsa-miR-2113, hsa-miR-2115-3p, hsa-miR-2116-3p, hsa-miR-214-3p, hsa-miR-214-5p, hsa-miR-215-3p, hsa-miR-215-5p, hsa-miR-216b-3p, hsa-miR-217-5p, hsa-miR-218-5p, hsa-miR-219a-2-3p, hsa-miR-219b-3p, hsa-miR-22-3p, hsa-miR-222-5p, hsa-miR-223-5p,
hsa-miR-224-3p, hsa-miR-224-5p, hsa-miR-2276-5p, hsa-miR-2277-3p, hsa-miR-2392, hsa-miR-23a-3p, hsa-miR-23b-3p, hsa-miR-24-3p, hsa-miR-2467-3p, hsa-miR-25-5p, hsa-miR-2681-5p, hsa-miR-2682-5p, hsa-miR-26a-5p, hsa-miR-26b-5p, hsa-miR-27a-3p, hsa-miR-27b-3p, hsa-miR-27b-5p, hsa-miR-28-5p, hsa-miR-2861, hsa-miR-296-3p, hsa-miR-298, hsa-miR-29a-3p, hsa-miR-29a-5p, hsa-miR-29b-2-5p, hsa-miR-29b-3p,
hsa-miR-29c-3p, hsa-miR-300, hsa-miR-301a-3p, hsa-miR-301a-5p, hsa-miR-301b-3p, hsa-miR-301b-5p, hsa-miR-302a-3p, hsa-miR-302b-3p, hsa-miR-302b-5p, hsa-miR-302c-3p, hsa-miR-302c-5p, hsa-miR-302d-3p, hsa-miR-302d-5p, hsa-miR-302e, hsa-miR-302f, hsa-miR-3074-5p, hsa-miR-30a-3p, hsa-miR-30a-5p, hsa-miR-30b-3p, hsa-miR-30c-1-3p, hsa-miR-30c-2-3p, hsa-miR-30c-5p, hsa-miR-30d-3p, hsa-miR-30d-5p, hsa-miR-30e-3p,
hsa-miR-31-3p, hsa-miR-3116, hsa-miR-3117-3p, hsa-miR-3118, hsa-miR-3119, hsa-miR-3120-3p, hsa-miR-3120-5p, hsa-miR-3121-3p, hsa-miR-3122, hsa-miR-3123, hsa-miR-3125, hsa-miR-3129-5p, hsa-miR-3131, hsa-miR-3133, hsa-miR-3134, hsa-miR-3135b, hsa-miR-3136-5p, hsa-miR-3137, hsa-miR-3139, hsa-miR-3140-5p, hsa-miR-3141, hsa-miR-3142, hsa-miR-3143, hsa-miR-3144-5p, hsa-miR-3148,
hsa-miR-3150a-3p, hsa-miR-3150b-3p, hsa-miR-3151-5p, hsa-miR-3153, hsa-miR-3154, hsa-miR-3156-3p, hsa-miR-3157-5p, hsa-miR-3161, hsa-miR-3163, hsa-miR-3167, hsa-miR-3169, hsa-miR-3173-5p, hsa-miR-3175, hsa-miR-3176, hsa-miR-3177-5p, hsa-miR-3178, hsa-miR-3179, hsa-miR-3180, hsa-miR-3180-3p, hsa-miR-3180-5p, hsa-miR-3183, hsa-miR-3184-5p, hsa-miR-3185, hsa-miR-3187-3p, hsa-miR-3189-3p,
hsa-miR-3189-5p, hsa-miR-3190-3p, hsa-miR-3190-5p, hsa-miR-3191-3p, hsa-miR-3191-5p, hsa-miR-3192-5p, hsa-miR-3194-5p, hsa-miR-3196, hsa-miR-3199, hsa-miR-32-5p, hsa-miR-3202, hsa-miR-320a-3p, hsa-miR-320e, hsa-miR-323a-3p, hsa-miR-324-3p, hsa-miR-324-5p, hsa-miR-326, hsa-miR-328-3p, hsa-miR-328-5p, hsa-miR-329-3p, hsa-miR-330-5p, hsa-miR-331-3p, hsa-miR-335-3p, hsa-miR-335-5p, hsa-miR-337-5p,
hsa-miR-338-5p, hsa-miR-339-5p, hsa-miR-33a-5p, hsa-miR-340-3p, hsa-miR-340-5p, hsa-miR-342-3p, hsa-miR-342-5p, hsa-miR-345-3p, hsa-miR-34a-3p, hsa-miR-34a-5p, hsa-miR-34b-5p, hsa-miR-34c-5p, hsa-miR-3529-3p, hsa-miR-3529-5p, hsa-miR-3606-3p, hsa-miR-3609, hsa-miR-361-5p, hsa-miR-3612, hsa-miR-3614-3p, hsa-miR-3615, hsa-miR-3616-3p, hsa-miR-3616-5p, hsa-miR-3617-3p, hsa-miR-3619-5p, hsa-miR-362-3p,
hsa-miR-3620-3p, hsa-miR-3620-5p, hsa-miR-3621, hsa-miR-3622b-5p, hsa-miR-363-5p, hsa-miR-3646, hsa-miR-3650, hsa-miR-3652, hsa-miR-3659, hsa-miR-365a-3p, hsa-miR-365a-5p, hsa-miR-365b-3p, hsa-miR-365b-5p, hsa-miR-3661, hsa-miR-3662, hsa-miR-3664-5p, hsa-miR-3665, hsa-miR-3666, hsa-miR-3667-3p, hsa-miR-3668, hsa-miR-3672, hsa-miR-3674, hsa-miR-3678-3p, hsa-miR-3680-3p, hsa-miR-3681-5p,
hsa-miR-3686, hsa-miR-3688-5p, hsa-miR-3689a-3p, hsa-miR-3689b-3p, hsa-miR-3689c, hsa-miR-3689d, hsa-miR-369-3p, hsa-miR-3691-3p, hsa-miR-3691-5p, hsa-miR-3692-3p, hsa-miR-370-3p, hsa-miR-370-5p, hsa-miR-3714, hsa-miR-371a-5p, hsa-miR-371b-5p, hsa-miR-372-3p, hsa-miR-372-5p, hsa-miR-373-3p, hsa-miR-373-5p, hsa-miR-374a-3p, hsa-miR-374a-5p, hsa-miR-374b-5p, hsa-miR-374c-5p, hsa-miR-375-3p, hsa-miR-376a-5p,
hsa-miR-376c-3p, hsa-miR-377-3p, hsa-miR-377-5p, hsa-miR-378a-3p, hsa-miR-378a-5p, hsa-miR-378j, hsa-miR-379-3p, hsa-miR-379-5p, hsa-miR-380-3p, hsa-miR-380-5p, hsa-miR-381-3p, hsa-miR-381-5p, hsa-miR-382-3p, hsa-miR-382-5p, hsa-miR-383-3p, hsa-miR-383-5p, hsa-miR-3908, hsa-miR-3910, hsa-miR-3913-3p, hsa-miR-3913-5p, hsa-miR-3915, hsa-miR-3916, hsa-miR-3918, hsa-miR-3920, hsa-miR-3921,
hsa-miR-3922-3p, hsa-miR-3925-3p, hsa-miR-3925-5p, hsa-miR-3926, hsa-miR-3927-3p, hsa-miR-3928-3p, hsa-miR-3929, hsa-miR-3934-5p, hsa-miR-3937, hsa-miR-3940-3p, hsa-miR-3940-5p, hsa-miR-3941, hsa-miR-3942-5p, hsa-miR-3944-5p, hsa-miR-3945, hsa-miR-3973, hsa-miR-3974, hsa-miR-3977, hsa-miR-3978, hsa-miR-409-5p, hsa-miR-411-3p, hsa-miR-421, hsa-miR-423-3p, hsa-miR-423-5p, hsa-miR-424-5p,
hsa-miR-425-3p, hsa-miR-4252, hsa-miR-4253, hsa-miR-4257, hsa-miR-4258, hsa-miR-4259, hsa-miR-4260, hsa-miR-4262, hsa-miR-4263, hsa-miR-4267, hsa-miR-4270, hsa-miR-4271, hsa-miR-4273, hsa-miR-4274, hsa-miR-4277, hsa-miR-4279, hsa-miR-4280, hsa-miR-4282, hsa-miR-4284, hsa-miR-4286, hsa-miR-4287, hsa-miR-4289, hsa-miR-429, hsa-miR-4293, hsa-miR-4295,
hsa-miR-4298, hsa-miR-4301, hsa-miR-4302, hsa-miR-4306, hsa-miR-4307, hsa-miR-4308, hsa-miR-431-5p, hsa-miR-4311, hsa-miR-4314, hsa-miR-4316, hsa-miR-4319, hsa-miR-432-3p, hsa-miR-4324, hsa-miR-4325, hsa-miR-4326, hsa-miR-4327, hsa-miR-4329, hsa-miR-433-3p, hsa-miR-4418, hsa-miR-4420, hsa-miR-4423-3p, hsa-miR-4424, hsa-miR-4426, hsa-miR-4427, hsa-miR-4428,
hsa-miR-4430, hsa-miR-4433a-3p, hsa-miR-4433a-5p, hsa-miR-4433b-3p, hsa-miR-4433b-5p, hsa-miR-4435, hsa-miR-4438, hsa-miR-4439, hsa-miR-4441, hsa-miR-4446-5p, hsa-miR-4447, hsa-miR-4451, hsa-miR-4452, hsa-miR-4455, hsa-miR-4458, hsa-miR-4462, hsa-miR-4465, hsa-miR-4468, hsa-miR-4469, hsa-miR-4472, hsa-miR-4476, hsa-miR-4477a, hsa-miR-4477b, hsa-miR-4478, hsa-miR-448,
hsa-miR-4480, hsa-miR-4485-3p, hsa-miR-4485-5p, hsa-miR-4487, hsa-miR-4488, hsa-miR-4490, hsa-miR-4491, hsa-miR-4492, hsa-miR-4493, hsa-miR-4495, hsa-miR-4496, hsa-miR-4497, hsa-miR-4498, hsa-miR-449a, hsa-miR-449b-3p, hsa-miR-449b-5p, hsa-miR-449c-5p, hsa-miR-4500, hsa-miR-4502, hsa-miR-4503, hsa-miR-4507, hsa-miR-450a-1-3p, hsa-miR-450a-2-3p, hsa-miR-450b-5p, hsa-miR-4510,
hsa-miR-4513, hsa-miR-4514, hsa-miR-4519, hsa-miR-451a, hsa-miR-451b, hsa-miR-452-3p, hsa-miR-4522, hsa-miR-4524a-3p, hsa-miR-4524a-5p, hsa-miR-4524b-3p, hsa-miR-4524b-5p, hsa-miR-4525, hsa-miR-4528, hsa-miR-4529-5p, hsa-miR-4533, hsa-miR-4534, hsa-miR-4537, hsa-miR-4539, hsa-miR-454-3p, hsa-miR-455-3p, hsa-miR-455-5p, hsa-miR-4635, hsa-miR-4638-5p, hsa-miR-4639-3p, hsa-miR-4643,
hsa-miR-4644, hsa-miR-4647, hsa-miR-4648, hsa-miR-4649-3p, hsa-miR-4649-5p, hsa-miR-4650-3p, hsa-miR-4651, hsa-miR-4652-5p, hsa-miR-4653-5p, hsa-miR-4654, hsa-miR-4656, hsa-miR-4657, hsa-miR-4658, hsa-miR-466, hsa-miR-4660, hsa-miR-4662b, hsa-miR-4663, hsa-miR-4664-5p, hsa-miR-4665-5p, hsa-miR-4666a-3p, hsa-miR-4667-3p, hsa-miR-4668-5p, hsa-miR-4670-3p, hsa-miR-4672, hsa-miR-4675,
hsa-miR-4678, hsa-miR-4679, hsa-miR-4680-3p, hsa-miR-4682, hsa-miR-4683, hsa-miR-4685-3p, hsa-miR-4685-5p, hsa-miR-4686, hsa-miR-4691-3p, hsa-miR-4691-5p, hsa-miR-4692, hsa-miR-4693-3p, hsa-miR-4694-3p, hsa-miR-4695-5p, hsa-miR-4697-3p, hsa-miR-4697-5p, hsa-miR-4698, hsa-miR-4700-3p, hsa-miR-4701-3p, hsa-miR-4703-3p, hsa-miR-4703-5p, hsa-miR-4705, hsa-miR-4706, hsa-miR-4709-3p, hsa-miR-4710,
hsa-miR-4713-5p, hsa-miR-4715-5p, hsa-miR-4716-3p, hsa-miR-4719, hsa-miR-4720-3p, hsa-miR-4721, hsa-miR-4722-3p, hsa-miR-4722-5p, hsa-miR-4723-3p, hsa-miR-4723-5p, hsa-miR-4724-5p, hsa-miR-4725-3p, hsa-miR-4726-3p, hsa-miR-4728-5p, hsa-miR-4729, hsa-miR-4731-3p, hsa-miR-4732-3p, hsa-miR-4732-5p, hsa-miR-4733-5p, hsa-miR-4734, hsa-miR-4735-3p, hsa-miR-4736, hsa-miR-4739, hsa-miR-4741, hsa-miR-4743-5p,
hsa-miR-4745-3p, hsa-miR-4749-5p, hsa-miR-4753-3p, hsa-miR-4755-5p, hsa-miR-4756-3p, hsa-miR-4756-5p, hsa-miR-4759, hsa-miR-4762-3p, hsa-miR-4763-3p, hsa-miR-4763-5p, hsa-miR-4764-5p, hsa-miR-4766-5p, hsa-miR-4767, hsa-miR-4768-3p, hsa-miR-4768-5p, hsa-miR-4769-5p, hsa-miR-4772-5p, hsa-miR-4773, hsa-miR-4775, hsa-miR-4779, hsa-miR-4780, hsa-miR-4782-5p, hsa-miR-4783-5p, hsa-miR-4784, hsa-miR-4786-3p,
hsa-miR-4786-5p, hsa-miR-4789-3p, hsa-miR-4789-5p, hsa-miR-4790-3p, hsa-miR-4793-3p, hsa-miR-4793-5p, hsa-miR-4795-3p, hsa-miR-4795-5p, hsa-miR-4796-3p, hsa-miR-4798-5p, hsa-miR-4801, hsa-miR-4802-3p, hsa-miR-4803, hsa-miR-4804-3p, hsa-miR-483-3p, hsa-miR-484, hsa-miR-485-5p, hsa-miR-486-3p, hsa-miR-486-5p, hsa-miR-487a-5p, hsa-miR-487b-5p, hsa-miR-488-3p, hsa-miR-489-3p, hsa-miR-490-3p, hsa-miR-490-5p,
hsa-miR-491-3p, hsa-miR-491-5p, hsa-miR-493-5p, hsa-miR-494-3p, hsa-miR-495-5p, hsa-miR-496, hsa-miR-497-5p, hsa-miR-5001-5p, hsa-miR-5002-5p, hsa-miR-5003-3p, hsa-miR-5006-3p, hsa-miR-5007-3p, hsa-miR-5008-5p, hsa-miR-5009-3p, hsa-miR-5009-5p, hsa-miR-500a-5p, hsa-miR-500b-3p, hsa-miR-501-3p, hsa-miR-5010-3p, hsa-miR-5010-5p, hsa-miR-5011-5p, hsa-miR-502-3p, hsa-miR-503-5p, hsa-miR-504-3p, hsa-miR-5047,
hsa-miR-505-3p, hsa-miR-505-5p, hsa-miR-506-3p, hsa-miR-507, hsa-miR-508-5p, hsa-miR-509-3-5p, hsa-miR-509-3p, hsa-miR-509-5p, hsa-miR-5093, hsa-miR-510-3p, hsa-miR-511-3p, hsa-miR-512-3p, hsa-miR-513a-3p, hsa-miR-513a-5p, hsa-miR-513c-3p, hsa-miR-516b-5p, hsa-miR-5186, hsa-miR-5187-3p, hsa-miR-518a-5p, hsa-miR-518c-5p, hsa-miR-518d-5p, hsa-miR-518e-5p, hsa-miR-518f-5p, hsa-miR-5192, hsa-miR-5193,
hsa-miR-5194, hsa-miR-5195-3p, hsa-miR-519a-3p, hsa-miR-519a-5p, hsa-miR-519b-3p, hsa-miR-519b-5p, hsa-miR-519c-3p, hsa-miR-519c-5p, hsa-miR-519d-3p, hsa-miR-520a-3p, hsa-miR-520a-5p, hsa-miR-520b-3p, hsa-miR-520c-3p, hsa-miR-520c-5p, hsa-miR-520d-3p, hsa-miR-520d-5p, hsa-miR-520e-3p, hsa-miR-520f-3p, hsa-miR-520g-3p, hsa-miR-520g-5p, hsa-miR-520h, hsa-miR-522-3p, hsa-miR-522-5p, hsa-miR-523-5p, hsa-miR-524-5p,
hsa-miR-525-5p, hsa-miR-526a-5p, hsa-miR-526b-3p, hsa-miR-526b-5p, hsa-miR-527, hsa-miR-532-3p, hsa-miR-541-3p, hsa-miR-542-3p, hsa-miR-542-5p, hsa-miR-544a, hsa-miR-545-3p, hsa-miR-545-5p, hsa-miR-548a-3p, hsa-miR-548a-5p, hsa-miR-548aa, hsa-miR-548ab, hsa-miR-548ac, hsa-miR-548ad-5p, hsa-miR-548ae-3p, hsa-miR-548ae-5p, hsa-miR-548ah-3p, hsa-miR-548ah-5p, hsa-miR-548aj-3p, hsa-miR-548aj-5p, hsa-miR-548ak,
hsa-miR-548am-3p, hsa-miR-548am-5p, hsa-miR-548an, hsa-miR-548ao-5p, hsa-miR-548ap-3p, hsa-miR-548ap-5p, hsa-miR-548aq-3p, hsa-miR-548aq-5p, hsa-miR-548ar-3p, hsa-miR-548ar-5p, hsa-miR-548as-3p, hsa-miR-548as-5p, hsa-miR-548at-5p, hsa-miR-548au-5p, hsa-miR-548av-3p, hsa-miR-548aw, hsa-miR-548ax, hsa-miR-548ay-5p, hsa-miR-548az-3p, hsa-miR-548az-5p, hsa-miR-548b-5p, hsa-miR-548bb-3p, hsa-miR-548bb-5p, hsa-miR-548c-3p, hsa-miR-548c-5p,
hsa-miR-548d-3p, hsa-miR-548d-5p, hsa-miR-548e-3p, hsa-miR-548e-5p, hsa-miR-548f-3p, hsa-miR-548f-5p, hsa-miR-548g-3p, hsa-miR-548g-5p, hsa-miR-548h-3p, hsa-miR-548h-5p, hsa-miR-548i, hsa-miR-548j-3p, hsa-miR-548j-5p, hsa-miR-548m, hsa-miR-548n, hsa-miR-548o-5p, hsa-miR-548s, hsa-miR-548t-3p, hsa-miR-548t-5p, hsa-miR-548u, hsa-miR-548w, hsa-miR-548x-3p, hsa-miR-548x-5p, hsa-miR-548y, hsa-miR-548z,
hsa-miR-550b-2-5p, hsa-miR-551b-5p, hsa-miR-552-5p, hsa-miR-557, hsa-miR-5571-3p, hsa-miR-5572, hsa-miR-5580-3p, hsa-miR-5582-5p, hsa-miR-5584-3p, hsa-miR-5584-5p, hsa-miR-5586-3p, hsa-miR-5586-5p, hsa-miR-5587-5p, hsa-miR-5588-3p, hsa-miR-5589-5p, hsa-miR-559, hsa-miR-5590-3p, hsa-miR-5591-3p, hsa-miR-562, hsa-miR-564, hsa-miR-568, hsa-miR-5680, hsa-miR-5681a, hsa-miR-5681b, hsa-miR-5682,
hsa-miR-5684, hsa-miR-5689, hsa-miR-569, hsa-miR-5690, hsa-miR-5692a, hsa-miR-5692b, hsa-miR-5692c, hsa-miR-5693, hsa-miR-5694, hsa-miR-5696, hsa-miR-5697, hsa-miR-5698, hsa-miR-5699-5p, hsa-miR-570-3p, hsa-miR-5700, hsa-miR-5706, hsa-miR-573, hsa-miR-574-3p, hsa-miR-574-5p, hsa-miR-576-5p, hsa-miR-580-3p, hsa-miR-580-5p, hsa-miR-582-5p, hsa-miR-583, hsa-miR-586,
hsa-miR-589-5p, hsa-miR-590-3p, hsa-miR-593-3p, hsa-miR-595, hsa-miR-596, hsa-miR-597-3p, hsa-miR-598-3p, hsa-miR-599, hsa-miR-601, hsa-miR-602, hsa-miR-603, hsa-miR-605-3p, hsa-miR-606, hsa-miR-6073, hsa-miR-6074, hsa-miR-6077, hsa-miR-6079, hsa-miR-608, hsa-miR-6081, hsa-miR-6085, hsa-miR-6086, hsa-miR-6089, hsa-miR-609, hsa-miR-611, hsa-miR-6124,
hsa-miR-6126, hsa-miR-6127, hsa-miR-6128, hsa-miR-6129, hsa-miR-6130, hsa-miR-6133, hsa-miR-6134, hsa-miR-615-3p, hsa-miR-615-5p, hsa-miR-616-5p, hsa-miR-6165, hsa-miR-617, hsa-miR-619-5p, hsa-miR-620, hsa-miR-623, hsa-miR-624-3p, hsa-miR-625-5p, hsa-miR-626, hsa-miR-627-3p, hsa-miR-628-5p, hsa-miR-629-3p, hsa-miR-629-5p, hsa-miR-631, hsa-miR-633, hsa-miR-635,
hsa-miR-637, hsa-miR-642a-3p, hsa-miR-642a-5p, hsa-miR-642b-3p, hsa-miR-642b-5p, hsa-miR-644a, hsa-miR-645, hsa-miR-646, hsa-miR-6499-3p, hsa-miR-650, hsa-miR-6504-3p, hsa-miR-6508-5p, hsa-miR-651-3p, hsa-miR-6511a-5p, hsa-miR-6512-3p, hsa-miR-6513-3p, hsa-miR-6513-5p, hsa-miR-6514-3p, hsa-miR-6515-3p, hsa-miR-6516-3p, hsa-miR-6516-5p, hsa-miR-652-3p, hsa-miR-653-3p, hsa-miR-654-5p, hsa-miR-655-3p,
hsa-miR-656-3p, hsa-miR-658, hsa-miR-659-3p, hsa-miR-660-3p, hsa-miR-660-5p, hsa-miR-661, hsa-miR-663a, hsa-miR-663b, hsa-miR-664a-3p, hsa-miR-665, hsa-miR-670-3p, hsa-miR-670-5p, hsa-miR-6715b-3p, hsa-miR-6717-5p, hsa-miR-6720-3p, hsa-miR-6720-5p, hsa-miR-6721-5p, hsa-miR-6722-3p, hsa-miR-6727-3p, hsa-miR-6729-3p, hsa-miR-6729-5p, hsa-miR-6730-3p, hsa-miR-6731-5p, hsa-miR-6732-3p, hsa-miR-6732-5p,
hsa-miR-6733-3p, hsa-miR-6733-5p, hsa-miR-6734-3p, hsa-miR-6734-5p, hsa-miR-6735-3p, hsa-miR-6736-3p, hsa-miR-6736-5p, hsa-miR-6737-5p, hsa-miR-6738-5p, hsa-miR-6739-5p, hsa-miR-6740-5p, hsa-miR-6741-3p, hsa-miR-6742-3p, hsa-miR-6742-5p, hsa-miR-6746-5p, hsa-miR-6747-3p, hsa-miR-6747-5p, hsa-miR-6748-5p, hsa-miR-6749-3p, hsa-miR-675-3p, hsa-miR-6750-5p, hsa-miR-6751-3p, hsa-miR-6751-5p, hsa-miR-6752-3p, hsa-miR-6752-5p,
hsa-miR-6753-3p, hsa-miR-6753-5p, hsa-miR-6754-5p, hsa-miR-6755-5p, hsa-miR-6756-5p, hsa-miR-6758-3p, hsa-miR-6763-5p, hsa-miR-6764-3p, hsa-miR-6764-5p, hsa-miR-6765-3p, hsa-miR-6766-5p, hsa-miR-6768-5p, hsa-miR-6769a-5p, hsa-miR-6769b-3p, hsa-miR-6769b-5p, hsa-miR-6770-5p, hsa-miR-6771-5p, hsa-miR-6772-5p, hsa-miR-6773-3p, hsa-miR-6774-5p, hsa-miR-6775-3p, hsa-miR-6776-5p, hsa-miR-6777-5p, hsa-miR-6778-3p, hsa-miR-6779-5p,
hsa-miR-6780a-3p, hsa-miR-6780a-5p, hsa-miR-6780b-3p, hsa-miR-6780b-5p, hsa-miR-6781-5p, hsa-miR-6782-5p, hsa-miR-6783-3p, hsa-miR-6783-5p, hsa-miR-6785-5p, hsa-miR-6787-3p, hsa-miR-6787-5p, hsa-miR-6788-5p, hsa-miR-6790-5p, hsa-miR-6792-3p, hsa-miR-6792-5p, hsa-miR-6794-5p, hsa-miR-6795-5p, hsa-miR-6796-5p, hsa-miR-6797-5p, hsa-miR-6798-5p, hsa-miR-6799-3p, hsa-miR-6799-5p, hsa-miR-6800-3p, hsa-miR-6801-5p, hsa-miR-6802-3p,
hsa-miR-6803-5p, hsa-miR-6805-5p, hsa-miR-6807-3p, hsa-miR-6807-5p, hsa-miR-6808-5p, hsa-miR-6809-3p, hsa-miR-6810-5p, hsa-miR-6811-3p, hsa-miR-6812-3p, hsa-miR-6812-5p, hsa-miR-6813-5p, hsa-miR-6814-5p, hsa-miR-6815-3p, hsa-miR-6815-5p, hsa-miR-6816-5p, hsa-miR-6817-3p, hsa-miR-6818-3p, hsa-miR-6819-3p, hsa-miR-6819-5p, hsa-miR-6821-5p, hsa-miR-6822-5p, hsa-miR-6824-3p, hsa-miR-6825-5p, hsa-miR-6827-3p, hsa-miR-6828-3p,
hsa-miR-6829-5p, hsa-miR-6830-3p, hsa-miR-6830-5p, hsa-miR-6831-3p, hsa-miR-6831-5p, hsa-miR-6832-3p, hsa-miR-6832-5p, hsa-miR-6833-3p, hsa-miR-6833-5p, hsa-miR-6834-5p, hsa-miR-6835-5p, hsa-miR-6837-5p, hsa-miR-6838-5p, hsa-miR-6839-5p, hsa-miR-6840-3p, hsa-miR-6842-5p, hsa-miR-6844, hsa-miR-6845-3p, hsa-miR-6846-3p, hsa-miR-6847-3p, hsa-miR-6847-5p, hsa-miR-6849-3p, hsa-miR-6849-5p, hsa-miR-6851-3p, hsa-miR-6851-5p,
hsa-miR-6852-5p, hsa-miR-6853-3p, hsa-miR-6854-5p, hsa-miR-6855-3p, hsa-miR-6857-3p, hsa-miR-6857-5p, hsa-miR-6858-3p, hsa-miR-6859-3p, hsa-miR-6859-5p, hsa-miR-6861-5p, hsa-miR-6862-5p, hsa-miR-6864-3p, hsa-miR-6864-5p, hsa-miR-6865-3p, hsa-miR-6865-5p, hsa-miR-6867-3p, hsa-miR-6867-5p, hsa-miR-6868-3p, hsa-miR-6869-5p, hsa-miR-6870-5p, hsa-miR-6871-3p, hsa-miR-6872-3p, hsa-miR-6873-3p, hsa-miR-6873-5p, hsa-miR-6876-3p,
hsa-miR-6876-5p, hsa-miR-6877-3p, hsa-miR-6877-5p, hsa-miR-6879-3p, hsa-miR-6880-5p, hsa-miR-6881-3p, hsa-miR-6882-5p, hsa-miR-6883-5p, hsa-miR-6884-3p, hsa-miR-6884-5p, hsa-miR-6885-5p, hsa-miR-6886-3p, hsa-miR-6887-3p, hsa-miR-6887-5p, hsa-miR-6888-3p, hsa-miR-6889-5p, hsa-miR-6892-3p, hsa-miR-6893-3p, hsa-miR-6893-5p, hsa-miR-6894-5p, hsa-miR-6895-3p, hsa-miR-6895-5p, hsa-miR-7-5p, hsa-miR-708-3p, hsa-miR-708-5p,
hsa-miR-7106-5p, hsa-miR-7107-3p, hsa-miR-7108-5p, hsa-miR-7109-3p, hsa-miR-7109-5p, hsa-miR-7110-3p, hsa-miR-7110-5p, hsa-miR-7111-3p, hsa-miR-7111-5p, hsa-miR-7113-3p, hsa-miR-7114-5p, hsa-miR-7150, hsa-miR-7151-3p, hsa-miR-7152-5p, hsa-miR-7153-5p, hsa-miR-7154-3p, hsa-miR-7155-5p, hsa-miR-7156-3p, hsa-miR-7160-3p, hsa-miR-7160-5p, hsa-miR-7161-5p, hsa-miR-744-5p, hsa-miR-7515, hsa-miR-759, hsa-miR-760,
hsa-miR-761, hsa-miR-762, hsa-miR-765, hsa-miR-766-3p, hsa-miR-766-5p, hsa-miR-767-3p, hsa-miR-767-5p, hsa-miR-769-5p, hsa-miR-7703, hsa-miR-7843-3p, hsa-miR-7845-5p, hsa-miR-7846-3p, hsa-miR-7847-3p, hsa-miR-7851-3p, hsa-miR-7854-3p, hsa-miR-7856-5p, hsa-miR-7976, hsa-miR-7977, hsa-miR-8052, hsa-miR-8053, hsa-miR-8055, hsa-miR-8058, hsa-miR-8060, hsa-miR-8062, hsa-miR-8063,
hsa-miR-8067, hsa-miR-8068, hsa-miR-8069, hsa-miR-8081, hsa-miR-8082, hsa-miR-8083, hsa-miR-8084, hsa-miR-8085, hsa-miR-8087, hsa-miR-8088, hsa-miR-8089, hsa-miR-8485, hsa-miR-873-5p, hsa-miR-874-3p, hsa-miR-875-3p, hsa-miR-876-5p, hsa-miR-877-5p, hsa-miR-885-3p, hsa-miR-885-5p, hsa-miR-887-3p, hsa-miR-887-5p, hsa-miR-888-3p, hsa-miR-888-5p, hsa-miR-891a-3p, hsa-miR-892c-5p,
hsa-miR-9-3p, hsa-miR-9-5p, hsa-miR-922, hsa-miR-92a-1-5p, hsa-miR-92a-2-5p, hsa-miR-92a-3p, hsa-miR-92b-3p, hsa-miR-92b-5p, hsa-miR-93-5p, hsa-miR-936, hsa-miR-938, hsa-miR-939-3p, hsa-miR-939-5p, hsa-miR-940, hsa-miR-942-5p, hsa-miR-95-5p, hsa-miR-9500, hsa-miR-96-3p, hsa-miR-96-5p, hsa-miR-98-5p
